Organism: Homo sapiens
Source: DisGeNET, curated associations
Class: Neoplastic Process

Associated genes (6):
- CDK4 (cyclin dependent kinase 4): score 0.60; CTD, ORPHANET; 2 papers
- MDM2 (MDM2 proto-oncogene): score 0.40; ORPHANET; 0 papers
- HMGA2 (high mobility group AT-hook 2): score 0.40; ORPHANET; 0 papers
- FASN (fatty acid synthase): score 0.30; CTD; 1 papers
- NF1 (neurofibromin 1): score 0.30; CTD; 1 papers
- YEATS4 (YEATS domain containing 4): score 0.30; CTD; 1 papers

Disease: Liposarcoma, well differentiated
UMLS: C1370889
